Set: tail bud
Species: Danio rerio
Database: FishEnrichr library Phenotype GeneRIF Predicted zscore
Set type: genes predicted for the term from their co-expression with genes already linked to it

Genes (100):
- ajuba (ajuba LIM protein)
- akap12b (A-kinase anchoring protein 12b)
- apela (apelin receptor early endogenous ligand)
- arf1 (ARF GTPase 1)
- arf5 (ADP-ribosylation factor 5)
- asb11 (ankyrin repeat and SOCS box containing 11)
- bmp2a (bone morphogenetic protein 2a)
- bmp2b (bone morphogenetic protein 2b)
- bmper (BMP binding endothelial regulator)
- bms1 (BMS1 ribosome biogenesis factor)
- brd2a (bromodomain containing 2a)
- ccnd1 (cyclin D1)
- cdc25b (cell division cycle 25B)
- cdc6 (cell division cycle 6 homolog (S. cerevisiae))
- cdt1 (chromatin licensing and DNA replication factor 1)
- cnot8 (CCR4-NOT transcription complex, subunit 8)
- col10a1a (collagen, type X, alpha 1a)
- cxcr4a (C-X-C motif chemokine receptor 4a)
- cyp26a1 (cytochrome P450 family 26 subfamily A member 1)
- ddx27 (DEAD-box helicase 27)
- ddx39ab (DExD-box helicase 39Ab)
- dhx16 (DEAH-box helicase 16)
- dkc1 (dyskerin pseudouridine synthase 1)
- dlx3b (distal-less homeobox 3b)
- dpy30 (dpy-30 histone methyltransferase complex regulatory subunit)
- dvl2 (dishevelled segment polarity protein 2)
- elavl1a (ELAV like RNA binding protein 1a)
- esco2 (establishment of sister chromatid cohesion N-acetyltransferase 2)
- etv4 (ETS variant transcription factor 4)
- eve1 (even-skipped-like1)
- ezh2 (enhancer of zeste 2 polycomb repressive complex 2 subunit)
- fbl (fibrillarin rRNA 2'-O-methyltransferase)
- foxa2 (forkhead box A2)
- foxa3 (forkhead box A3)
- foxi1 (forkhead box i1)
- fzd7b (frizzled class receptor 7b)
- gar1 (GAR1 ribonucleoprotein)
- gbx1 (gastrulation brain homeobox 1)
- gpc4 (glypican 4)
- gsc (goosecoid)
- gspt1l (G1 to S phase transition 1, like)
- hcfc1a (host cell factor C1a)
- hdac1 (histone deacetylase 1)
- her1 (hairy-related 1)
- her5 (hairy-related 5)
- her7 (hairy and enhancer of split related-7)
- hes3 (hes family bHLH transcription factor 3)
- hes6 (hes family bHLH transcription factor 6)
- hspb1 (heat shock protein family B (small) member 1)
- id1 (inhibitor of DNA binding 1, HLH protein)
- ihha (Indian hedgehog signaling molecule a)
- irx7 (iroquois homeobox 7)
- kri1 (KRI1 homolog)
- lft1 (lefty1)
- mapk14a (mitogen-activated protein kinase 14a)
- metap2b (methionyl aminopeptidase 2b)
- mych (myelocytomatosis oncogene homolog)
- ncaph (non-SMC condensin I complex, subunit H)
- nipblb (NIPBL cohesin loading factor b)
- nog1 (noggin 1)
- nop10 (NOP10 ribonucleoprotein homolog (yeast))
- nucleolin (nucleolin multifunctional protein)
- nxt2 (nuclear transport factor 2-like export factor 2)
- pes1 (pescadillo ribosomal biogenesis factor 1)
- pnn (pinin, desmosome associated protein)
- polr1d (RNA polymerase I and III subunit D)
- pou5f3 (POU domain, class 5, transcription factor 3)
- rac1a (Rac family small GTPase 1a)
- rarab (retinoic acid receptor, alpha b)
- rbmx (RNA binding motif protein X-linked)
- ror2 (receptor tyrosine kinase-like orphan receptor 2)
- ryk (receptor like tyrosine kinase)
- sae1 (SUMO1 activating enzyme subunit 1)
- sall4 (spalt-like transcription factor 4)
- sdc2 (syndecan 2)
- selenoh (selenoprotein H)
- sfrp1a (secreted frizzled-related protein 1a)
- slc43a1a (solute carrier family 43 member 1a)
- smad5 (SMAD family member 5)
- smarca4a (SWI/SNF related BAF chromatin remodeling complex subunit ATPase 4a)
- smo (smoothened, frizzled class receptor)
- snai1a (snail family zinc finger 1a)
- snu13b (SNU13 homolog, small nuclear ribonucleoprotein b (U4/U6.U5))
- snw1 (SNW domain containing 1)
- sox11b (SRY-box transcription factor 11b)
- sox3 (SRY-box transcription factor 3)
- sp7 (Sp7 transcription factor)
- ssrp1a (structure specific recognition protein 1a)
- stm (starmaker)
- tbx16 (T-box transcription factor 16)
- tbxta (T-box transcription factor Ta)
- tdgf1 (teratocarcinoma-derived growth factor 1)
- tjp3 (tight junction protein 3)
- tp53 (tumor protein p53)
- vgll4l (vestigial like 4 like)
- vrtn (vertebrae development associated)
- wnt11 (wingless-type MMTV integration site family, member 11)
- wnt5b (wingless-type MMTV integration site family, member 5b)
- yap1 (Yes1 associated transcriptional regulator)
- ybx1 (Y box binding protein 1)
